Pantoea stewartii subsp. stewartii: curated Gene Ontology annotations
Source: UniProt-GOA
Evidence codes: EXP inferred from experiment; IPI physical interaction

identical protein binding (molecular function, GO:0042802)
- esaR (Transcriptional activator protein EsaR): enables, IPI with UniProtKB:P54293 PMID:21949066

extracellular region (cellular component, GO:0005576)
- wtsE (Type III effector WtsE): located in, EXP PMID:17022173

host cell (cellular component, GO:0043657)
- wtsE: located in, EXP PMID:17022173
